neonatal nephrocutaneous inflammatory syndrome
Xenopus tropicalis, Alliance of Genome Resources disease annotations

An autoinflammatory disease characterized by intrauterine growth retardation and premature birth, fragile infection-prone skin, and nephromegaly with tubular dysfunction that has material basis in mutation in homozygous or compound heterozygous mutation in the EGFR gene on chromosome 7p11.

Identifier: DOID:0061191
Synonyms: neonatal inflammatory skin and bowel disease 2; NISBD2; NNCIS
Parent terms: is a autosomal recessive disease; is a autoinflammatory disease; is a myocarditis; is a Neonatal Inflammatory Skin and Bowel Disease
Evidence codes: IEA electronic annotation

Associated genes (1):
- egfr (epidermal growth factor receptor): implicated via orthology, IEA based on EGFR (Hsa)
